antiporter activity
Xenopus tropicalis, Gene Ontology annotations

Enables the active transport of a solute across a membrane by a mechanism whereby two or more species are transported in opposite directions in a tightly coupled process not directly linked to a form of energy other than chemiosmotic energy. The reaction is: solute A(out) + solute B(in) = solute A(in) + solute B(out).

Identifier: GO:0015297
Synonyms: countertransporter activity; exchange transporter activity; solute:solute antiporter activity
Parent terms: is a secondary active transmembrane transporter activity
Child terms with annotated genes: solute:inorganic anion antiporter activity (28); ATP:ADP antiporter activity (2); folate:monoatomic anion antiporter activity (1); cystine:glutamate antiporter activity (1); L-lysine:L-arginine antiporter activity (1); metal cation:monoatomic cation antiporter activity (28); bicarbonate:monoatomic anion antiporter activity (12); amino acid:monoatomic cation antiporter activity (1); S-adenosyl-L-methionine:S-adenosyl-L-homocysteine antiporter activity (1)
Aspect: molecular function
Evidence codes: IBA biological aspect of ancestor; IEA electronic annotation; ISS sequence or structural similarity

Genes annotated directly (1):
- slc47a2 (solute carrier family 47 (multidrug and toxin extrusion), member 2): enables, IEA; ISS

Genes annotated directly: enables, IEA (16):
- slc9a2 (solute carrier family 9 member A2)
- slc9a2l (solute carrier family 9 member A2 like)
- slc9a9 (solute carrier family 9, subfamily A (NHE9, cation proton antiporter 9), member 9)
- LOC100489463 (multidrug and toxin extrusion protein 2-like)
- slc9a7 (solute carrier family 9 member A7)
- slc9a3 (solute carrier family 9 member A3)
- slc9b2 (solute carrier family 9 member B2)
- slc9a5 (solute carrier family 9 member A5)
- slc9d1 (solute carrier family 9 member D1)
- slc9a1 (solute carrier family 9 member 1)
- LOC100489305 (multidrug and toxin extrusion protein 2)
- slc47a1 (solute carrier family 47 (multidrug and toxin extrusion), member 1)
- slc9a6 (solute carrier family 9, subfamily A (NHE6, cation proton antiporter 6), member 6)
- slc9a4 (solute carrier family 9 member A4)
- slc9a8 (solute carrier family 9 member 8)
- LOC100495963 (multidrug and toxin extrusion protein 2-like)

Genes annotated directly: enables, IBA (6):
pex7, slc35c1, slc35d1, slc35d2, slc35e1, slc35e4

Further genes annotated to more specific terms (52):
clcn3, clcn7, inhbc, letm1, LOC100127794, LOC100487899, LOC105947015, slc11a1, slc17a7, slc19a1, slc24a1, slc24a2, slc24a3, slc24a4, slc24a5, slc25a24, slc25a26, slc25a30, slc25a4, slc25a5, slc26a1, slc26a2, slc26a2.2, slc26a3, slc26a3.2,
slc26a4.3, slc26a4l, slc26a5, slc26a6, slc26a7, slc30a5, slc30a8, slc32a1, slc37a1, slc37a2, slc37a4, slc4a1, slc4a10, slc4a11, slc4a2, slc4a3, slc4a4, slc4a5, slc4a7, slc4a8, slc4a9, slc7a11, slc7a6, slc8a1, slc8a2,
slc8a3, XB5937757
